Gene set: Dystonia 13
Species: Homo sapiens
Database: Enrichr library Rare Diseases GeneRIF Gene Lists
Set type: genes associated with a disease
Resource: https://www.ncbi.nlm.nih.gov/gene/about-generif

Genes (42):
- RASD2 (RASD family member 2)
- GCH1 (GTP cyclohydrolase 1)
- CIZ1 (CDKN1A interacting zinc finger protein 1)
- PRKN (parkin RBR E3 ubiquitin protein ligase)
- SLC30A10 (solute carrier family 30 member 10)
- PRNP (prion protein (Kanno blood group))
- PINK1 (PTEN induced kinase 1)
- ADCY5 (adenylate cyclase 5)
- ATM (ATM serine/threonine kinase)
- DYT21 (dystonia 21, torsion (autosomal dominant))
- SLC6A3 (solute carrier family 6 member 3)
- HTT (huntingtin)
- ARX (aristaless related homeobox)
- JPH3 (junctophilin 3)
- GCDH (glutaryl-CoA dehydrogenase)
- PLA2G6 (phospholipase A2 group VI)
- PRKCG (protein kinase C gamma)
- ATP1A3 (ATPase Na+/K+ transporting subunit alpha 3)
- OPA3 (outer mitochondrial membrane lipid metabolism regulator OPA3)
- TOR1A (torsin family 1 member A)
- GNAL (G protein subunit alpha L)
- TOR1B (torsin family 1 member B)
- TUBB4A (tubulin beta 4A class IVa)
- HTR2C (5-hydroxytryptamine receptor 2C)
- CDKL5 (cyclin dependent kinase like 5)
- CASK (calcium/calmodulin dependent serine protein kinase)
- HPCA (hippocalcin)
- CHRNB2 (cholinergic receptor nicotinic beta 2 subunit)
- GNE (glucosamine (UDP-N-acetyl)-2-epimerase/N-acetylmannosamine kinase)
- SGCE (sarcoglycan epsilon)
- POLG (DNA polymerase gamma, catalytic subunit)
- ATP2C1 (ATPase secretory pathway Ca2+ transporting 1)
- SPR (sepiapterin reductase)
- PRRT2 (proline rich transmembrane protein 2)
- PANK2 (pantothenate kinase 2)
- THAP1 (THAP domain containing 1)
- VAC14 (VAC14 component of PIKFYVE complex)
- TIMM8A (translocase of inner mitochondrial membrane 8A)
- HLA-B (major histocompatibility complex, class I, B)
- TH (tyrosine hydroxylase)
- NKX2-1 (NK2 homeobox 1)
- DCAF17 (DDB1 and CUL4 associated factor 17)
